GO term: positive regulation of 3'-UTR-mediated mRNA stabilization
Species: Mus musculus
Database: Gene Ontology annotations
Description: Any process that activates or increases the frequency, rate or extent of 3'-UTR-mediated mRNA stabilization.
Identifier: GO:1905870
Synonyms: positive regulation of 3'-untranslated region-mediated mRNA stabilization; up regulation of 3'-untranslated region-mediated mRNA stabilization; up regulation of 3'-UTR-mediated mRNA stabilization; up-regulation of 3'-untranslated region-mediated mRNA stabilization; up-regulation of 3'-UTR-mediated mRNA stabilization; upregulation of 3'-untranslated region-mediated mRNA stabilization
Parent terms: is a positive regulation of gene expression; is a regulation of 3'-UTR-mediated mRNA stabilization
Regulates: positively regulates 3'-UTR-mediated mRNA stabilization
Aspect: biological process
Evidence codes: IDA direct assay; IEA electronic annotation; ISO sequence orthology; ISS sequence or structural similarity

Genes annotated directly (3):
- Larp4b (La ribonucleoprotein 4B): involved in, ISO
- Qki (quaking, KH domain containing RNA binding): involved in, IDA PMID:28188285
- Tent4b (terminal nucleotidyltransferase 4B): involved in, ISS; ISO

Genes annotated directly: involved in, ISS; IEA; ISO (4):
Arid5a Elavl4 Rbm24 Tent4a
